Organism: Homo sapiens
Source: Orphanet rare diseases and associated genes

Associated genes (1):
- GUSB (glucuronidase beta): disease-causing germline mutation(s), PMID:19224584

Disease: Mucopolysaccharidosis type 7
A rare, genetic lysosomal storage disease characterized by accumulation of glycosaminoglycans in connective tissue which results in progressive multisystem involvement with severity ranging from mild to severe. The most consistent features include musculoskeletal involvement (particularly dysostosis multiplex, joint restriction, thorax abnormalities, and short stature), limited vocabulary, intellectual disability, coarse facies with a short neck, pulmonary involvement (predominantly decreased pulmonary function), corneal clouding, and cardiac valve disease.
Identifier: ORPHA:584
Parent terms: is a Mucopolysaccharidosis; is a Rare syndromic intellectual disability without multiple congenital anomalies/dysmorphic syndrome; is a Lysosomal storage disease with skeletal involvement
